GO term: positive regulation of SNARE complex assembly
Species: Aspergillus nidulans FGSC A4
Database: Gene Ontology annotations
Description: Any process that increases the frequency, rate or extent of assembly of the SNARE complex. The SNARE complex is a protein complex involved in membrane fusion; a stable ternary complex consisting of a four-helix bundle, usually formed from one R-SNARE and three Q-SNAREs with an ionic layer sandwiched between hydrophobic layers.
Identifier: GO:0035543
Parent terms: is a positive regulation of protein-containing complex assembly; is a positive regulation of vesicle fusion; is a regulation of SNARE complex assembly
Regulates: positively regulates SNARE complex assembly
Aspect: biological process
Evidence codes: IEA electronic annotation

Genes annotated directly (2):
- ANIA_06531 (protein vps45): involved in, IEA
- sly1 (syntaxin-binding protein): involved in, IEA
